# host-mediated activation of viral process

Organism: Sus scrofa
Source: Gene Ontology annotations
Aspect: biological process
Evidence codes: IEA electronic annotation; IMP mutant phenotype

A process in which a host organism initiates, promotes, or enhances the normal execution of a biological process being mediated by a virus with which it is infected.

Genes annotated directly (1):
- ANXA2 (annexin A2): involved in, IMP PMID:25593157

Genes annotated directly: involved in, IEA (10):
APOE, CAV2, CSF1R, IGF2R, PAIP1, PC, PPIB, ZDHHC20, ZDHHC9, ZNF502

Further genes annotated to more specific terms (19):
- CCNT1 (cyclin T1)
- CTDP1 (CTD phosphatase subunit 1)
- EEF1A1 (eukaryotic translation elongation factor 1 alpha 1)
- EP300 (E1A binding protein p300)
- HSPA8 (heat shock protein family A (Hsp70) member 8)
- JUN (Jun proto-oncogene, AP-1 transcription factor subunit)
- LEF1 (lymphoid enhancer binding factor 1)
- PIK3C3 (phosphatidylinositol 3-kinase catalytic subunit type 3)
- RRP1B (ribosomal RNA processing 1B)
- SMARCA4 (SWI/SNF related, matrix associated, actin dependent regulator of chromatin, subfamily a, member 4)
- SMARCB1 (SWI/SNF related, matrix associated, actin dependent regulator of chromatin, subfamily b, member 1)
- SNW1 (SNW domain containing 1)
- SP1 (Sp1 transcription factor)
- STOM (stomatin)
- TAF11 (TATA-box binding protein associated factor 11)
- TBC1D20 (TBC1 domain family member 20)
- TFAP4 (transcription factor AP-4)
- YTHDC2 (YTH N6-methyladenosine RNA binding protein C2)
- ZNF639 (zinc finger protein 639)

Identifier: GO:0044794
Synonyms: positive regulation by host of viral process
Parent terms: is a host-mediated perturbation of viral process
Child terms with annotated genes: host-mediated activation of viral transcription (13); host-mediated activation of viral genome replication (7)
